Hepatic encephalopathy
Homo sapiens, Enrichr library Rare Diseases GeneRIF Gene Lists

Set type: genes associated with a disease
Resource: https://www.ncbi.nlm.nih.gov/gene/about-generif

Genes (47):
- LDHB (lactate dehydrogenase B)
- ASS1 (argininosuccinate synthase 1)
- UGT1A1 (UDP glucuronosyltransferase family 1 member A1)
- GLS (glutaminase)
- TIPE2 (TNF alpha induced protein 8 like 2)
- STAT3 (signal transducer and activator of transcription 3)
- TNF (tumor necrosis factor)
- MPV17 (mitochondrial inner membrane protein MPV17)
- IL6 (interleukin 6)
- CD14 (CD14 molecule)
- PREP (prolyl endopeptidase)
- SPP1 (secreted phosphoprotein 1)
- ADIPOQ (adiponectin, C1Q and collagen domain containing)
- DBI (diazepam binding inhibitor, acyl-CoA binding protein)
- CPT1A (carnitine palmitoyltransferase 1A)
- SLC22A5 (solute carrier family 22 member 5)
- S100B (S100 calcium binding protein B)
- CD163 (CD163 molecule)
- S100A9 (S100 calcium binding protein A9)
- CRP (C-reactive protein)
- RHBG (Rh family B glycoprotein)
- POLG2 (DNA polymerase gamma 2, accessory subunit)
- MIR197 (microRNA 197)
- NCAM1 (neural cell adhesion molecule 1)
- SLC25A15 (solute carrier family 25 member 15)
- SERAC1 (serine active site containing 1)
- IL18 (interleukin 18)
- LDHA (lactate dehydrogenase A)
- ENO2 (enolase 2)
- TNNT2 (troponin T2, cardiac type)
- ESR1 (estrogen receptor 1)
- MMP9 (matrix metallopeptidase 9)
- TLR4 (toll like receptor 4)
- TGFB1 (transforming growth factor beta 1)
- APOE (apolipoprotein E)
- PNPLA3 (patatin like domain 3, 1-acylglycerol-3-phosphate O-acyltransferase)
- LEP (leptin)
- HRH3 (histamine receptor H3)
- ANGPT2 (angiopoietin 2)
- PTPRC (protein tyrosine phosphatase receptor type C)
- MIR122 (microRNA 122)
- MIR106A (microRNA 106a)
- RETN (resistin)
- DGUOK (deoxyguanosine kinase)
- CCL2 (C-C motif chemokine ligand 2)
- NPPC (natriuretic peptide C)
- POLG (DNA polymerase gamma, catalytic subunit)
